Organism: Homo sapiens
Source: ChEA3 tissue library, upper GI
Content: genes co-expressed with the factor in samples of this tissue

Co-expressed genes (300):
EEF1A1P30, U40455.1, AC005189.6, JSRP1, RPS4XP4, RP11-385J1.3, RP11-341D18.6, RPL7AP8, NOS3, SLC67A1-AS, SETP9, GABRB1, RPL12P10, ZNF624, RPL7P19, HNRNPA1P16, TNN, RP11-267M23.6, RP11-57G10.1, FTH1P15, ELL3, ZFYVE19, RP11-386M24.4, ZNF142, AC002366.3,
CEMP1, GLRB, LDLRAD4, RPL21P3, SPACA7, RP11-481A20.10, C17orf58, TMEM186, CRTAC1, CBX2, AD000091.3, ZBED10P, FAM216A, SUPT20HL2, RPS15AP11, FST, RPL5P3, NPIPA2, TAF5L, ZNF438, LARP4, RPS2P48, ADGRF5P1, RP11-40H20.5, WWC2,
RPSAP70, CEP164, ZBED4, AFG2B, RP1-181J22.1, EGFEM1P, DAB1, ODR4, ZNF845, RFXAP, FCHSD1, AC004019.10, AC016582.2, FJX1, CHST15, HSPA7, PPIAP14, GUSBP4, TAMALIN, ZNF284, GZF1, RP11-567M21.3, RPS3AP49, ABCG2, RP11-79P5.10,
CNRIP1, MSTN, DPY19L2, RP5-837I24.5, MBD5, RP11-366M4.11, EEF1A1P4, RP11-543E8.2, DNMT3B, NTMT1, DNHD1, PCDHGB7, HPR, INTS9, MRS2, HMGB3P22, CRPPA, AC012066.1, RP11-453N18.1, FKBP9P1, RPL31P63, SLC25A28, NFATC4, RP11-157K17.5, RP11-98J23.2,
RPL12P42, FAM218A, DPH7, RGPD1, RP11-494K3.2, CPSF4, CTD-2006C1.10, GOLGA8VP, SFRP4, RCBTB1, NEO1, KRT8P30, GRB14, RP11-366I13.3, CTA-85E5.6, PLK5, EVA1A, PANX2, CCT4, FBXW7, SLC38A3, SLC16A4, KAT14, SERPINA10, POLR2J3,
WASHC2EP, FBLN5, AC243756.1, PELI2, CX3CL1, ULK3, ANAPC5, SAYSD1, EEF1A1P12, MRRF, MBTPS2, NAA30, AC027612.3, VSIG10, STK36, SPMIP11, GSE1, AOC2, RP11-169L17.3, S1PR1, RO60, CHPF2, OPRL1, RP11-33B1.1, MGAT4EP,
RFLNB, RBMS2, RPL4P4, RAD18, RPL3P1, CBX6, HCG4, LZTS1, CD226, RNF212, DCLRE1B, ADAMTS12, RD3, ANKHD1-EIF4EBP3, C4orf17, RPL27A, ZNF439, RPL23AP35, FOXI3, NDST3, NLGN3, ASS1P12, ZNF41, BCL2L12, PPP1R21,
ZNF697, PLOD3, BACH1, DDOST, FAM199X, ZBTB3, SIGMAR1, SLC46A1, NOL11, POU3F4, RPL18AP8, AL034550.1, ABRA, GNB5, MLPH, PRAP1, MAPKAPK3, EEF1GP5, ZNF630, PARPBP, SLC25A34, CNTN4, TRIM32, ZNF75D, TARBP1,
DIDO1, SUGCT, POC1B, RP11-835E18.4, SYT2, ZNF607, VPS9D1, PPIAL4E, WDR4, MITF, PABPC4L, DDX24, SMC5, ZNF782, RP11-114H23.3, BZW1P1, WDR48, PARP14, NIN, RP11-621K7.1, PACS2, IARS2, CBLL1, HMMR, LCN15,
PLS3, CTD-2021A8.3, POLR2M, EXOG, ZKSCAN5, ZNF681, RPL7AP11, PNO1, WNT7B, DTX3, FAH, ZNF579, RP11-613M5.1, TLCD3A, CTB-159G17.4, STPG3, NAT14, SLFN12, AC007040.11, RP11-20I23.1, CTC-487M23.8, VPS13B, PTX3, TMEM150A, RNF123,
FNDC3B, ABCC11, ZC3HC1, EGR3, NEURL2, RP11-474L23.3, RP13-39P12.2, IKBKGP1, YWHAQP5, EDC4, DAMA-236L13.20, C21orf140, CTD-2550O8.5, OR10AD1, HMGB1P14, DENND4A, VRK1, GBA1, KLKP1, PAICSP5, FAM43B, STARD7, NANOGP4, GS1-259H13.7, ABHD14B,
TAS2R5, LOXL3, CHMP4B, PGAM1P7, LRRC8B, DNAJC13, MAP2K1, ARRDC4, RPRD1B, RNF138P1, NLRP9, RBM48, ACTG1P20, TMEM191B, ACIN1, LRRC37A3, RXFP1, RP11-475E11.2, FP325331.1, EEF2K, UBAP1L, CCNL2P1, MARVELD1, WFDC1, NFYA

Transcription factor: ZNF623 (zinc finger protein 623)
